Organism: Homo sapiens
Source: Harmonizome dataset ENCODE Transcription Factor Targets (part 4 of 4)
Set type: transcription factor
Association: target gene-transcription factor associations by binding of transcription factor near transcription start site of gene
Measurement: transcription factor DNA-binding by ChIP-seq

Genes, continued:
MAP4K2 MGC2889 HEYL RGP1 ARMCX1 ING5 PAMR1 PPP1R14B PKIG RNF168 GTF2F2 ARHGAP45 LINC00229 KLC1 RHOT2 GPD1L LARP1 ASRGL1 NFATC2IP HES1 METTL5 SVBP FBP1 LAMP3 MXD4
B3GNT2 ECHDC1 ATP8B1 ANKS1B NCSTN MIR193B MTMR11 MDH1B BLTP2 BABAM1 HNMT ACSF3 HBG1 BOLL OCRL CHD7 KDELR2 NQO1 HDAC10 SPEN-AS1 C3orf38 NSL1 COQ8B ABHD11 POLR1D
AMFR CCDC83 PALS1 LOC727710 PDE9A POT1 RINT1 GEN1 CFD MYADM POLR2I ERG28 AGPAT5 LINC00240 OPCML ATOSA FTO CCDC197 FBL FAM169A ARMCX5-GPRASP2 FXYD5 CAPN9 EMC3 MIR19B1
CCNF GALNT6 RBAK-RBAKDN PNN FAM171B PLA2G4B ISOC2 HMGN1 IRGQ NPL MIR593 NECAB1 ANGEL1 FADD BCRP2 ARB2A LTN1 MIR3655 KDM3B PPARGC1B C1orf52 CDK19 RALB DDAH2 ATAD3B
PRPS1 PPP1R13L ARL2BP ACADM CYP24A1 DAPK2 NPR1 ADCYAP1 ITGA6 PTCHD1 MOSPD3 COX6C DIPK1B CAGE1 FKBP11 NUP85 RBM33 BPGM AKAP12 IGFBP3 GOLGA2 CD84 DENND6B ERCC3 GIN1
FKBP15 ENGASE CTSO ABRAXAS1 LOC286359 GART MORF4L1 PCK1 TMEM273 C11orf71 RIMOC1 AXIN2 NKX2-2 PTGER1 RABEP1 HTR5A CCDC169-SOHLH2 PPP4C ESCO1 MIR1915 PEX16 PARP15 CORO6 PCDHGC4 MST1
ATXN1L MAP4K1 OSGEPL1 HOXA1 HSD17B11 E4F1 NME1-NME2 FOSL1 APH1B BRICD5 DRC3 NUBPL RNASEL KTN1 RAB21 PPP4R4 PDE12 MT1G RNF149 DPP4 GGT7 LRBA CCNC LTF ADAM8
PPARA JCAD IGSF1 LOC645513 MELTF HDHD3 MCU NOP9 NPBWR1 ERLEC1 FAM27C ARL6IP5 ADCY2 C2CD2L AMZ2 IFITM2 MIRLET7BHG HSPBAP1 IGLON5 MIR2110 AKIRIN2 RABGEF1 MPC1 LOXL1 ADAR
ACADSB MED26 PALD1 PPP1R8 HTATSF1 MMS22L RBBP6 MIR1470 IRAK1BP1 PRIMPOL CASKIN1 GMPPB BMPER FBXL17 C10orf67 ERCC6L2-AS1 PGM2L1 GINS3 AHSG AFAP1L2 DPY19L3 MSRB2 P2RY6 PRDM14 RGMA
CLEC2L PCTP CDHR2 CR2 DTD2 PARD6A MED30 OLFML2B PCDHAC1 COG2 EME2 POLR3B FTX REDIC1 MBTPS1 IL20RA PPM1M NOP16 FBXO25 MPV17 AVEN BEND3 CLDN4 ARHGEF25 FBXL19-AS1
CNPY2 POLR1B CLYBL DNAAF2 LOC100134868 ARHGAP8 LOC100190940 MRPL50 PLIN3 HOXB7 ASIC4 MECR ACY1 CARNMT1 CYP11A1 MIR155HG CBLN1 ANKRD39 KCNQ5 NUP133 PLEKHA1 HES2 HCFC1 CDC5L MOBP
MIR96 GGCT MED12 CCDC184 BCLAF1 ATP6V1D PRMT3 HAP1 PABIR2 NCAPG GPR155 EDIL3 HDGFL3 CASP8AP2 NFKBIB ELL3 MAOA REEP5 DGKZ MIR3928 DNAJC24 ASAP3 DEAF1 MIR4453HG LOC100287042
JTB PTPN22 OXA1L CORO7 RAPGEF3 RECQL EIF4G2 PIN4 PIAS4 KIF1A KANK3 EIF3L MOCS1 METAP1D PDE4B LINC00520 GABRA5 EGR1 KLF16 APOBEC3C PCDH1 PRKACB PROCR CACNB1 C16orf95
LPP-AS2 EPB41 LOC646626 FGFR1 ITPKA LOC645166 B2M NPAS3 HMCES ARK2C MTCH2 CENPE GALNT18 ARHGEF12 PSMD9 UQCC4 RAD51D IFFO1 SPMIP5 ATRN PRPF31 ACAD9 CYP27B1 CTNND2 DENR
RBFA EID2 PHF7 GIGYF2 PIGW RMND5B COL6A1 NDUFAF8 PDIK1L HOOK2 GSS AIDA RAB40B ADH5 FASTKD1 KLC4 EML6 SNU13 MAB21L2 PSORS1C2 PUS3 OR6W1P CKAP2 NFRKB CHMP4A
DBF4B ARHGAP27P1 MRPL1 PXDC1 LOC284080 NDUFAF1 IRAK3 PRRT2 PCNX1 DDX52 DBNDD1 PUS10 PCSK1N CATSPERD EXOSC6 FARSA C1R CLVS1 OSBPL3 LOC554206 DEPDC5 HERC3 NDUFA13 B4GALT1 CINP
ABRAXAS2 MORC2 EIF2AK1 FBXO28 KCNK1 H3-3B PMEL MIR1914 ALG1 FFAR4 MAGEA8 PKNOX1 GTF2H1 CTR9 FH OR51T1 MRPL43 MIR3180-4 MYB PHIP CILP MIR124-3 PFDN1 PXMP2 PON2
LOC100130451 PLPPR1 MAST4 HEATR5A DCAF10 ATP6V1H KCTD11 BSN-DT HAUS5 EDEM2 PCDH9 RAD21-AS1 FYTTD1 ELP5 ISL1 MIR4715 GAPVD1 AKAIN1 JAM3 HNRNPM PITX3 IFITM3 DTX3 LIMS1 DCAF4
PRP4K RGS10 AJAP1 PARP14 ATE1 FEM1A KRABD4 ABCB8 LRRC32 H4C13 GJD3 DLG5 CDK5RAP3 LOC440600 HYDIN EFHD1 MIR4434 LMCD1 LCORL NUDT2 ESRRA ELAC2 FAM161A CYS1 NUDT14
PID1 GINS2 GBA1LP BICD1 CALHM5 MBLAC1 PANK1 MIR425 EVA1B KIAA1549 KCND2 CAPS2 MIR4665 DUSP1 ITGAX BSCL2 DRG2 NFIX PGP ASB18 ENTPD7 ECHDC3 SLC33A2 GLRX CHAD
IMPACT CALD1 RASA4CP DUOXA1 AK2 MBOAT2 NOS3 FHL1 IST1 PRKCG HSPA4 NRARP CDC37 OSBPL11 CD276 FBXO27 NUMA1 PCSK1 POLR2J2 ENPP5 CEP41 MIR3193 MZT1 NIPAL3 FRAT1
EEF1DP3 GEMIN8P4 C11orf65 EXOSC2 IL3 PNP NWD2 POU2AF3 FEZF1 FAM117A HIGD2A MCTS1 YJU2 PRORSD1P FASTKD2 NLN MAPT CRADD NTPCR PCNX2 IL11RA ABHD2 PJA1 MIS18A PHF1
DDX59 RAP1B PHB2 PTPA GRHPR H3-3A AURKA PVR ODAD2 PADI1 CLMN NTSR2 MGAT4A ARMC7 ANKRD42 PIGV CTDSPL CAP2 JARID2 BDH2 E2F1 RNF150 CHCT1 DENND2C EIF2B2
EXD3 H2BC17 LGALS12 PLK2 CD207 EID1 PSEN1 CCT6A2P ARSL BARD1 HSF2BP PTH2R RAD9B CWC15 CXCL12 OTUD6B PAFAH2 DGCR11 CFAP119 MIR3189 FAM199X MDGA1 CDIN1 ATF6 KCNF1
NDUFB10 H2BC21 GAD2 RAB29 KLK13 MRPL23 NDUFB1 PRR16 MDK OXT PPP1R1A GCSH ABCB10 BCL7B CACFD1 CBR4 PSPC1 C1GALT1C1 H2AZ1 ORM1 GUCY1B2 OPN4 RETSAT OCEL1 CHST2
MED28 PPP1R26 NOPCHAP1 CALCOCO2 HDHD2 CA9 NADSYN1 GMEB1 REXO2 GFM1 NT5DC2 LOC100505549 RND2 FAM151B PYY IL4 GAP43 CENPP LTK CLPB EMD CRB3 MAP3K6 CD59 FZD3
BCOR MIR1322 CARD6 GPR157 AFF2 FAM24B NCKIPSD PER1 GPR150 H2AC25 LOC439994 HMGA1 CCBE1 BRD3 PFN1 IRF9 DMXL1 MIR3143 MYL6B CLDN3 MRPS31 ALDH3A2 LOC90246 RILPL1 MGST2
NAT14 QSOX1 GCDH PGR FBXL12 C1QL4 RIOK3 PRPF40B LDHD C6orf62 LOC100132111 OXSM HOOK3 PTPN21 CD2AP MINAR1 CD24 ID2 MIR135B AK3 AKAP11 LSS P2RX2 NMNAT2 MBP
OR56A4 FSIP1 PTPN7 FSTL3 OTUD7B MIR124-2 BCL6B HUNK NOP14-AS1 CCNL2 MMP17 IL27RA RDX DR1 FZD7 MOCS3 CIAO3 FKBP4 CYP4X1 ARL1 ATXN7 LOC100507634 ALS2 DPH2 PCLAF
LRPPRC RFC2 HLF EXOSC3 ARFGAP2 CFAP52 IDH2 HDDC3 INTS8 AP1M2 SLF2 REPIN1 RNF19B FAM241B NBN RBMX2 RCAN3AS HDDC2 NMNAT3 ORC3 AXIN1 BNIP1 GGA3 MGC45800 DNAJC13
PLEKHH2 FICD KLHL22 ANKLE2 MIR3197 AATF AUP1 KXD1 POLR1C SHISAL2A ABCA5 ORAI1 ALG10 EFHB ATP2C1 C9orf85 DCPS CMYA5 C2CD4D PKNOX2 COX5A FGD3 GPR83 RIMS3 POLR1E
CCDC66 PPP1R14C FAN1 ILDR2 DHX37 MARK4 DNTTIP2 MYL7 PPP1R15B MIR20A ABHD15 GRIPAP1 C1QTNF1 LCN15 KAT2B DET1 PRIM2 POLR3G HSPE1 NIT2 CDS1 PUSL1 NAA38 ABTB3 L2HGDH
ADRB2 TMEM272 CHSY3 MFSD6L MIR3936HG MUC12 CCDC87 CUL5 GET3 DDX46 CSK NDUFAF7 BRIP1 DPH3 PCNX4 DEPDC1B DSCR8 TAFA2 ARPIN CDKN2C ACOX3 WASHC2C ELP1 IPO9 MKS1
CCZ1B GEMIN8 DUSP19 DANCR EXOSC8 NEUROG3 HOXB9 DNAJC16 PPOX OSM CD82 PLEKHF2 NRN1 MRPS9 P4HB CEP43 ITIH5 IL17RE EPHB3 EPN3 ANKRD63 PPP2R5B FBXO7 HBA1 E2F7
NBAS PLPP1 CAD CUL9 FZD5 PPP1R15A PDLIM2 ADCY4 MCTS2 MAMDC4 ATXN2 CD248 CEP104 ENTPD2 LOC339803 MYBPC2 PDK2 RAB5IF FNDC4 ABTB2 CREBRF FSBP LOC285074 CLIP3 REM2
KIAA0319 OSBPL10 CDKL2 NAXE ARSJ LENG9 GPR75-ASB3 PATL1 PRKDC IDH3B NRP2 IRAK1 BAGE PERP LAPTM4B RIC1 FIZ1 CHEK2 OPRL1 PPIL4 LOC400548 PRRT3 LETM1 MARCHF1 GRB7
IRF2BPL EME1 GPS1 ARHGEF39 RECK GPALPP1 LEPR KIAA1143 HNRNPAB MRPL52 LOC652276 FOXI2 CFAP95 KCNT1 GATD3 MIR762 MOV10 RDH10 LDLRAD4 NLK MEPE CLCN7 NBPF1 EBF1 PNPLA4
NPY1R GUCY1B1 RCCD1 PLAA ACTG1 GDPGP1 CTU2 FOSB PLEKHG4 KIF26A MOSMO PAK1IP1 FBXO34 BCAM CLUHP3 CCND3 PTAR1 EML2 FNIP1 PPT1 CACHD1 BTBD1 NUDCD2 DNPEP FEM1C
MIR1539 DHDH FBXO41 COLCA1 CDK20 MIR302D PAN2 MIR4690 LOC642236 MRPL20 ANKRD18DP BRMS1 GMNC MYO9A NLGN1 RAD51AP2 PLA2G4C EFCAB6 PPP3CA PTPRN SHFL IL1A OXSR1 PRDM10 DNAAF3
HPS3 NUP205 METRNL RAPGEF5 EPCIP-AS1 ELOVL3 CKMT2 ELAVL3 ARHGAP26 DNASE1L2 AHCTF1 DCAF8 DIDO1 FBXL22 GDF7 KCNJ6 EIF3F RAB1A APOBEC3D HMGB2 CHEK1 INAFM1 OSR2 LFNG GJA1
MIR150 P4HA2 ISLR2 CERCAM JPH3 NR4A1 PLK1 JPH2 RAB23 PRXL2C PARP1 RNF157 KIF22 IARS1 LINC00207 KAT6B KCNAB3 LOC100289361 H2AC11 AGAP11 RAB15 PCSK9 CHLSN CEACAM5 HTR2C
ELAVL2 PVT1 FBXO10 ADGRG1 KLHL3 CD81 ECHDC2 H1-4 ALOX5AP DHX29 CCDC43 GTF2H3 PBXIP1 PRKAR1B MAF LAP3 KATNBL1 CUZD1 MTFR1 GRPR ENPP4 NDUFS4 FERD3L NOL9 KCNS2
CRYBG1 PDHX C1orf87 GSTM3 ANKRD26 ECHS1 ARHGEF10 MRPS11 RARA IFT46 LINC00221 HMOX1 PTPMT1 FAM50B CSMD1 GNPDA1 FOXP4 ARRDC3 KCND1 MDC1 KCNG1 CCDC14 LZTFL1 FOXO1 H3C11
LOX RAB11FIP4 MYORG KIF6 ODF2L HEXA-AS1 KCMF1 IMPA1 KBTBD3 HIF1A-AS2 LSM3 OPHN1 DHPS RNF111 MSRA AKR1D1 NCKAP1L CCDC177 AMD1 JHY DIAPH3 ADGRB3 ARFGAP1 RAB19 NXPE3
HSPBP1 STEEP1 CRTAP MINDY2 EOLA2 C2orf76 ATOH7 HDIP1 FSD1 PHRF1 DGKI PACS1 CFAP68 CBY1 MED9 LINC00652 GSTP1 PTCH1 RCOR3 PXT1 MIR3663 DPYD LOC285484 NRIP2 LSM10
PPA2 ERCC6L2 ERBB3 POLE3 KIF3A RIPPLY3 NAPA KDM5C NIPA1 OCA2 PAM16 DENND4A DXO LOC100507156 EFCAB11 EHD1 LARGE2 ITM2B FAS-AS1 CALR CLN6 P2RX6 NMUR1 PCDHA12 HCLS1
MSX2P1 NINL BLCAP GSTCD ATP5MC3 SACK1D ETNK1 PCDHGA4 ARPC3 MNX1 GADD45G MED20 GNB1L ARHGAP19-SLIT1 PPA1 RACK1 CLTCL1 ASF1B RANGAP1 CHURC1-FNTB POLR2J3 CEP70 PTGR1 HSPA12B FLVCR2
PQBP1 PLPP3 OGFOD2 GDI2 OTULIN EIF2B5 RAB43 PPFIBP1 GALM B3GALT5-AS1 EIF4B NSUN5 ORAI2 ING3 BEX3 ATL2 DUSP18 PDZD11 RAI14 FECH B3GNT5 MSN C1QBP AKAP7 MXI1
PPIL6 CENPH ANAPC13 GABPB1-IT1 AP3M2 CMAS HSPA6 RIOX2 DNAJB5 METTL1 OPRK1 MCEE IDH3G NOS1AP ERC1 BBS9 IL12A FDX1 RBP1 GOLGA8B CCDC71L LAMTOR2 KCNK13 ING2 MGME1
GOLPH3L GMEB2 PRMT9 PCDH17 PES1 MGC16275 MIR181A2HG HK2 POLD2 MIRLET7A3 PTGR2 REV1 ASPNAT ATP1A3 PDGFD LNP1 FAM217B LRRC40 FLYWCH1 NT5C NMI CLPSL2 CMTM2 ACVR2B ACER2
AMT PAG1 KCNJ5-AS1 DUSP12 INCENP GRK4 NFYC ATF6B EPHA5 LOC642852 COX8A CCDC50 AK9 CENPS-CORT BRAT1 RFX6 PIANP TMEM132E-DT H2AJ ATCAY BAGE5 LOC100131655 ALAD MVD MAP9
C1orf159 KCTD10 LMF1 ATAD3A CMTM3 MAD2L2 LYPLAL1 PMS2P3 C19orf25 EPG5 ABCD2 NMRAL2P MICAL1 FAM201A CA11 DAP3 PTHLH ANKRD16 GATC PREX1 PTPN13 PARVA MCRS1 POLR2J4 MIR564
DIP2C C12orf56 GPR153 LIF MARVELD2 PRUNE1 AMMECR1 CCDC136 NUTF2 COL4A4 GPN3 BRWD3 DCHS1 IFT22 SMIM26 DENND1B GTPBP8 ALS2CL CEP68 PPCS C8orf44-SGK3 RHD CAMLG MMUT RABGGTB
PPIH FGD5 MORN4 CACNA1G ABL1 CRYBB1 PLEKHA8P1 FAM66D GAGE7 FEZ1 LEMD2 MYEF2 FDX2 TENT5C MAPRE1 MAML3 HNRNPA1L2 BMERB1 DPPA4 PMVK NUP98 COMMD6 METTL17 ITGA4 MIR22
NIM1K CALM2 VPS26C MIR3131 PIDD1 ARF3 PABPC5 ARID3B PIEZO2 MAP3K21 BANP MIR302B MIR1289-2 LPAR1 IGF1 CHST12 NDUFA1 AP5Z1 PUM3 GABRG2 HS6ST1 NPR3 LGALSL ACTR3C IRX3
MANEA APLP1 DDX6 GPATCH1 BCL10 PAGR1 KCNK10 ECEL1P2 DTL CLIP2 PHF23 GDPD5 TEDC1 LOC100288842 CDC23 TMEM268 ARFRP1 POLD4 CIC CDC42 KARS1 ADGRL1 DAP NID2 DAAM2
BMS1P4 P3H2 KIF24 KIDINS220 HS3ST4 LOC645434 MIDEAS LINC01465 IL17B PNPT1 CDK5R2 RAD21 LRG1 NAPG MIR639 RUSF1 BRMS1L LRCH2 PYGL N4BP2L1 CHRNA1 ALKBH3 ADAMTSL4 ARNT2 MIR130B
PCDHB2 ATN1 NXF4 INIP PAQR5 ITGA3 AMPD3 NOC2L COA3 MAK RIDA NOL8 ACAD11 PPM1F KIRREL3-AS3 NTMT1 NSUN2 BCL2L11 APH1A B3GALNT1 BCAT1 DDX1 MIAT PDZD4 PDCD4
LINC00526 GLOD4 MCIDAS NUF2 PCBP1 PI4KB MYDGF PDCL CCT6B IDE CYP51A1 PRDM16 PGAP3 PRNP LRRK1 RMRP CCDC138 ACAD10 GSTM4 NUDT13 LOC151174 LENG8 BAG4 NME7 AHNAK2
NKAP MIR4785 MIR3687-1 MYCN ANKRD9 DIMT1 MEX3A GNPTAB CTAG2 IPO7 FAM53B OLFM2 POLA1 PROSER2 MMGT1 ALDH7A1 ADPGK OBSL1 LOC646471 MIR183 MIR335 ARL2 AZI2 MELK MAP3K11
MTRF1 EEF1B2 EBF3 HPS4 CCR10 ITPR1 IRAG2 HMCN1 MIR378D2 NR1H3 HTRA2 DHRS4 BCL2L12 SLC71A3P HGSNAT KCNA5 HADHA HAS3 ASH1L PBRM1 H4C3 AP1B1 MSRB3 FANCI CCDC137
FAM234B MED11 MAFB INTU RGL1 PCP4L1 CDC42BPA CHST10 NPBWR2 RCE1 KANSL2 OCSTAMP PIPOX MME EML1 DMTN SLF1 ACTN2 OTX1 P4HTM CGRRF1 HDGFL2 BLVRA CPS1 B4GALT3
DLG4 CBFA2T3 PLD6 CADPS DDIT4L MPHOSPH6 MLYCD COX4I1 NDUFC2-KCTD14 FBXL13 CLOCK ARFGEF2 FST LZTS3 ARMCX3 EFNB2 EXOSC10 FKBP3 HEXB FAM171A1 CDCA5 FN3KRP MRPL45P2 ENO2 GABBR2
LOC146513 LOC100630918 ARCN1 PPP6R2 DSP KLHL9 NSMCE3 MAD2L1BP APPL1 PKMYT1 RGS12 DHDDS C20orf144 ADPRM RAB3GAP2 DCAF16 COL9A2 CDC42EP4 ACSL6 NIT1 PKD2 CSF1 PICK1 NRBP2 ADAMTS6
PRMT5 APOC1 IL6R GLA BANF1 FBXW4 HERC2P2 GAS2L1 MED23 AZIN1 MX1 NNAT ITGA2 DHFR2 NUAK1 AIP DENND6A CDX4 MTRNR2L6 LINC02693 MBTD1 DNMBP MIR345 LUC7L2 PHETA1
KDM1B FTL PLXDC2 MLLT10 NAA15 GGCX KEL DYNC2LI1 PPP1R12C MAP10 IFFO2 GPR37 BLOC1S6 PIK3AP1 H2BC1 CCDC120 ALG12 CACUL1 NRG3 OIP5 ARHGEF16 MAN1B1 PMF1 LOC155060 FBXW11
CCDC12 RNF122 ORC6 MPG DEPP1 RBM11 CCDC28B MIR4492 GTF2H2C_2 HPS1 NELFCD HOMER1 ILF3 GPR63 RASSF7 MIR185 MXRA7 EHD2 CAMK2D PEF1 PCDH19 KCNJ15 ELMOD3 IGF2BP2 CCDC157
JAK1 LRAT PFKFB2 MED15 KLF9 MIR153-1 IFT25 MCTP1 ADD3 MST1R PRSS1 H2AC14 NUP93 PLOD2 EIF3B GFER LOC728739 CCNH POU3F4 KCNT2 CHD6 EPDR1 FCHSD2 MED7 ATAD1
PTBP2 LARS2 MLLT11 ATP2B4 LRRC8C-DT CACNB4 LTO1 ADGRE2 NATD1 CPT2 AP1AR PRDX1 EFCAB7 MRNIP CFAP97D1 PATZ1 HCG11 EEF1A1 PRRG3 C2orf42 EXOC5 LOC100286922 C8orf33 MADD CAV1
COG7 PTPN18 DERL1 CIB1 RBM6 DRAP1 LINC00313 HNRNPD DHRS2 ECSIT EXOSC1 MXRA5 MAGEA12 DPY19L2 JRK FN3K METTL9 CALCA KIF21A NPHP1 IL25 HMGCR ACVR1B HTR1E IRX2
DUOX2 ENTPD6 NIPAL4 MANSC1 PPM1K PGBD2 NAPRT FOSL2 LARP4 AURKB IER5L RFX7 QSER1 ECI1 AS3MT CROCCP2 CA4 OSBPL7 POLE LOC100129361 HIPK2 DDHD1 P2RX5 FMR1 MIR17
BMP1 NIPSNAP2 MIR4468 LRP10 IFIT2 KNDC1 CHST3 DRC7 DNAI7 RLIG1 METTL16 MIR3155B H2BC26 CCNB1 CNN1 LOC100507250 CRCP C7orf57 RIMS4 MRFAP1L1 RASD2 IFNLR1 B3GAT1 NFE2 RIGI
NUDT6 RANBP9 LOC100507557 CNR1 MIR1306 EEF1AKMT2 HDAC4 CCDC180 CPZ CAPNS1 ANK3 PTPN14 HELB INF2 CTNNA2 DERL2 OAF RHPN1-AS1 CLK4 CAPZA1 PIAS3 DOK1 CCDC15 PCBD1 PPP2R5D
GFRA1 PNPLA3 RIPPLY2 INTS9 IK ANO1 ALG10B INTS13 DORIP1 ALDH18A1 RGS7 IGFBP5 METAP1 CHMP1B MS4A13 DYRK1B KCTD9 FAM66C POU3F2 MEMO1 PIP4K2A DNAJC9-AS1 PET117 LOC284837 CIP2A
FYCO1 RAD51AP1 NDUFA9 F2RL3 RALA NKAIN2 MTMR12 MYCL CERKL POLL CADM4 PPP1R12A DOLK PRTG GANAB MCCD1 FBRSL1 ABCA1 CERT1 PSMB4 RECQL4 C3orf70 FBXO47 AFAP1L1 OPLAH
COA7 RMDN3 FBXL8 HAAO NETO2 WASHC5 KDM5D PHLDB3 LOC554223 PCM1 CEP85L LMNB2 BDNF COLEC11 G2E3 FAM227B PIK3R1 IPPK LRP4 INPP4A MIR4472-2 LINC00685 C3orf62 B9D2 KIFBP
H2BC18 PRDX4 FAM27B CPEB4 PIK3IP1 NR2F2 ICAM5 ISY1-RAB43 PPAN GRB10 BORA FLVCR1 ERGIC2 CTDP1 AOX1 CRACR2B ANKRD6 LINC00029 PRSS35 LONP1 MIR4469 NENF CATSPERE NOC3L MICU1
FAM111A NCOA7 MIR191 PPIL2 MYCBP FCRLB FBXL5 GNG5 NUDT12 FIBP MAP2K3 CRYZ DIRAS1 BAZ2B ANO5 CDKN2AIP MXD3 FBXO16 CTNND1 MFAP3L NR1H2 AP3B2 CDC42SE1 DAW1 GPC1
GCKR MUSTN1 LINC00163 CADM3 CRK RASL11A FAH PIK3CA CNTROB MMP25 CCDC169 PKIB PEA15 APC2 GRHL1 MKNK2 RIPPLY1 IKBKE CCDC32 MTBP GPR151 DPCD LINC00467 P2RY1 CNOT4
FUS DNAJA1 KCNIP4 ARHGAP19 MED31 CARMIL1 PNCK LOC100126784 LCLAT1 MYO1D PTGFRN PPP2CB PYCARD MALAT1 RASA4 FANCD2 MAP1LC3B2 NDOR1 CCDC146 HOXD1 BNC1 RANBP3 EIF1B ITFG1 GTF3C1
CARMIL2 ACTN4 NARF FNIP2 INKA2 CRAMP1 LRP1B MTARC2 LRRC49 ATG13 LYRM1 DNAJC18 NKAPP1 LYPLA1 TSLIG2 EIF5A2 HS2ST1 RNF183 PPM1E MAP4K4 KLHL25 BASP1 PCNA-AS1 MB21D2 CACNB2
NMT2 BEND4 BOLA1 GLYR1 KIF26B COX15 DLK1 BAIAP2L2 LAMTOR3 ARB2BP MTMR10 ARRB2 KRT79 LOC100270804 CTTN ACAP3 KLHL36 PRC1 CYTIP NAPB MSL1 PDGFC H3C1 RNF17 FOXL2NB
GNG2 LOXL3 PNPLA1 MVK C20orf173 HTR1B MRPS14 IPO11 BTN3A3 RAB8A IL1RAPL2 PGF LOC647323 ERLIN2 KLK4 CENPI ITM2C CHRNA7 KDR CEP44 NUP54 MCOLN3 LCA5 GYS1 POLR2L
ALCAM GZMM KRCC1 ERCC6L LMF2 FAF1 NFATC2 ANKRD52 AK7 HERC4 BATF3 MIR632 APOC2 POLR3A COL4A1 ACYP2 EFEMP1 GRIK1 LOC729506 NT5C2 CES2 OSBPL5 MIR4659B CHIC1 NLE1
ADGRB2 KDM2A FANCG CROT AQP4-AS1 JMJD6 IQCB1 ERMAP PLEKHM1P1 CNKSR1 NIF3L1 B3GNT1 PNPLA2 CEBPE RBPMS2 CYB5R3 MIR22HG GPHA2 NBEA MIR212 CDK2 MOGAT3 PKN3 RBM4 H3C8
LOC100505666 PSKH1 INO80 BAZ1B BIRC2 DUS4L HNRNPUL1 PLA2G7 DHTKD1 FAM20A CCDC90B CDKL3 AIFM1 GMPR2 PPP1R13B POLR2C MIR93 ECEL1 NGFR DDX11L10 SIRAL1 GRB14 NCAPG2 FABP3 B4GALNT3
FANCM CHRD CLIC6 LOC100499484 METTL14 KIF14 MIR4291 L1CAM LOC143666 BFSP1 CGAS PRKCE OPA1 GPRC5B LBX1 H2BC20P MIR9-3 BAZ1A FIG4 CCDC13 DCAF7 EPOR CRY2 CDC45 GLI3
PAIP1 AP3M1 MRPL45 PCDHGA3 HERC5 CYP4V2 DALRD3 FOXL2 NOD1 NIPAL2 LOC100287036 AHR BTG1 MYPOP OLFML2A GET4 PVALB LINC00265 H2AC12 C22orf39 BAD PPP1CB PIERCE1 RNF145 MRPS2
F13A1 ANAPC15 APBA1 CEP350 EDEM3 GATA5 PPID PER3 GSAP KIF5C DUT GSDMD NRG2 DICER1 PNMA1 LXN LOC202181 CDC20B KCNJ2 PPP2R1A CACNG4 DNAJC22 EPM2A GALE GPR143
PTGIS FREM3 MIR3153 LOC200726 LSM14B POLR2H ECT2L DTNA TNFRSF10A-DT HEXIM2 CDC6 MICU2 FOXA3 AHCYL1 LOC391322 ALMS1 REL FZD8 MAP3K14 KTI12 ADAT2 FIBCD1 DBT LOC100507424 RNF167
ACADVL ARVCF CCDC71 CIMAP1A P3H1 DNM1P46 ALKBH6 ATPSCKMT MIR4783 C10orf105 DSTN GRSF1 HAPLN3 PKD1 FAM219A NKIRAS2 AVL9 COL8A1 GNB1 ISYNA1 CLCN6 GRIN3B ADPRS COQ10B FAT4
LRPAP1 ELANE LONRF1 DNM2 RNF170 CPPED1 CDCA3 FGFR4 C4orf33 MIR3960 SACK1G MACC1 CDH24 PRELID2 ACTR10 HMGB3 MUTYH C18orf54 COX6B1 FER1L5 GLTPD2 AMDHD1 NIBAN1 MLLT6 ACBD5
ETV3 HIRA PCCA PPP2CA LOC646999 CLUL1 HERPUD1 GIPC3 PHGDH CCDC68 EPC1 CEP164 ATP6AP2 PAF1 PLSCR1 ASB1 DOCK7 NEXMIF CCT5 LRRC14 POLR3F PCLO CDH3 FAM234A PIK3R3
MIR138-1 RASA3 ODC1 GLB1L3 F2R KLHDC8B BCKDK CWC27 ABCF2 ARHGEF9 LAMB1 C10orf88 MAST3 MIS18BP1 OMA1 CST6 DOCK1 FAM53A NBR2 RASIP1 MTHFD1L ATXN2L BTG3 ETF1 JAG2
MIR4776-2 ALDH1B1 FOXD2 PPP1R3B ETV4 ADRA2B CARHSP1 POLM CYSTM1 GLUL RNF141 MCOLN1 TMEM266 GAMT OR51E1 MTX1 MYO1F C1orf56 OGT BCAN NEK4 DUSP4 GAPDHS DHRS4L1 ATP13A2
PADI2 ENTREP3 RLN1 BMAL2 H1-10 C3AR1 PLEKHG5 LINC02913 FGFR1OP2 MYD88 LRRC2 LRRC27 PLTP EBF4 CPNE8 PHF2 LASP1 PLPPR4 GTF3C4 CLINT1 MCHR1 PCDHB4 PCNX3 CCP110 COXFA4
NAT10 AGK FOXB1 APLN ERGIC1 LUZP6 ADAMTS10 H2BC7 ACTB MCM3AP PPP2R1B ARL8B DDX20 HOMEZ LINC00239 DCLRE1A HAND2 CAMKV RASSF5 PIF1 RASSF2 ADAM23 PRXL2B SHTN1 C8orf34
LIN28A GABARAP MPP3 CORO7-PAM16 BLOC1S1-RDH5 KHDRBS1 FAM174A ANTXR1 GAL KCTD19 RELL2 MDH2 RALY KLHL12 GSC HSPA8 AMN ME3 INPP5A EGF GSTA4 HYAL2 ARID1B FRG1BP PDIA4
CCN3 POLR3GL MRPL40 ACBD4 HNRNPA2B1 DCAF5 PDXDC1 EMX2OS ANKRD44 PEG10 CCDC77 PLPP5 G6PD FAXC GHR CAMK1D NSUN7 LYSMD1 ACAP2 PML DUOXA2 KIF15 EBP RASA1 PRUNE2
NRGN HCRT MYLK MAP1LC3C FANCA LAPTM4A ADGRD2 HES5 MPST BAMBI GNGT2 RIMKLB DICER1-AS1 AURKAIP1 CTC1 PKD2L2 CRABP1 DOK3 CENPN MPDU1 CHRM2 KCNV1 IFITM5 CRIPT RASL10B
DAB1 H4C4 ANKMY2 AFAP1 DKFZP434J0226 RNF121 NFKBIA RBM26-AS1 CRTC2 MIR4644 CETN4P RAB4A NAV1 ANK1 ACTN3 CCNG2 DNAJC5 INPP5F CDC25A HMMR AHI1 FUCA2 NUBP2 CMC2 FXN
PAQR7 ENHO PITX1 MRPL58 BST2 BAIAP3 ARHGAP10 LOC441666 FNBP1 CD274 RELB BNIP2 MIER1 NCAM1 RAD23A HPSE2 ACBD7 CD55 GJA3 RBM39 ATRAID BHMT MIR3654 GOLGA5 FIS1
RAB18 BLOC1S4 KCNS1 KDSR PTK6 H1-5 RAC1 NUP43 DROSHA MSRB1 CNST RARG LOC100505658 MAPK11 BICDL1 DGKA MAU2 RNASEH2B CD9 NOM1 ACTR1B PBX4 CLDN23 NACA LINC02875
KATNB1 HSP90B3P HIBCH INO80D C5orf34 ALK CIAO2A CD68 AQP11 GM2A PRH1-PRR4 BAG1 FAM13A FJX1 CDCA7 FIMP1 PNPLA8 HYPK H2AC13 NUP35 PAFAH1B3 MTPAP MLST8 JMJD7-PLA2G4B CAMSAP2
PAGE5 EREG MBLAC2 ASGR1 M1AP ARFGEF3 MFSD2B ADM FHOD1 GGTA1P MAGT1 FDPS MARCHF7 OGA GTF2H5 ACO2 NPHS2 PHF6 LAMTOR1 EAPP NIN PRDM9 FLOT2 MIR4323 NUDT22
PEX11A RBM15 PDZD8 FAM216A MEX3D MIRLET7B NEK11 CBR1 ACP5 CD3G CTDSPL2 HBP1 RACGAP1 GNG7 POLD1 MCAM DCTD CTSS ERG PRKAA2 INTS12 DHODH ADGRG2 BDNF-AS OXNAD1
METTL6 PRR18 NBPF15 POU4F1 EGOT ANKFY1 MLC1 HACE1 NCS1 NECAB3 CHP1 ANKH INTS10 AGA NCAM2 NCOA4 NABP1 IPO4 EIF1 LOC643542 BEX1 MTERF2 PIP5KL1 FCGR2A PLEKHG2
DHRS4L2 ECPAS DUSP14 FAAH APOBR GMFG PRIMA1 EIF3K NEXN PIK3R2 ETNK2 PPP5C KCNJ5 NUDC DIS3L2 RHEB POLB KIAA0586 DDX41 PEX19 PCBP1-AS1 ISM2 AK8 KIT PAQR4
C1QL1 TEX56P BORCS7-ASMT PLCE1 DPM3 EDNRA CALB2 MIR1908

Gene set: PHF8
PHD finger protein 8. The protein encoded by this gene is a histone lysine demethylase that preferentially acts on histones in the monomethyl or dimethyl states. The encoded protein requires Fe(2+) ion, 2-oxoglutarate, and oxygen for its catalytic activity. Defects in this gene are a cause of mental retardation syndromic X-linked Siderius type (MRXSSD). Four transcript variants encoding different isoforms have been found for this gene. [provided by RefSeq, May 2010] (NCBI Entrez Gene Database, 23133)
Link: http://www.ncbi.nlm.nih.gov/gene/23133
